Organism: Gallus gallus
Source: Gene Ontology annotations
Aspect: cellular component
Evidence codes: IBA biological aspect of ancestor; IDA direct assay; IEA electronic annotation; ISS sequence or structural similarity

Genes annotated directly (6):
- ADAM10 (ADAM metallopeptidase domain 10): is active in, IBA | located in, IEA
- CHRNA3 (cholinergic receptor nicotinic alpha 3 subunit): located in, ISS; IEA
- CHRNB2 (cholinergic receptor nicotinic beta 2 subunit): located in, ISS; IEA
- FLRT3 (fibronectin leucine rich transmembrane protein 3): located in, ISS
- GAP43 (growth associated protein 43): located in, IDA PMID:9813098
- PALM (paralemmin): is active in, IBA | located in, IDA (part of brain) PMID:9813098

Genes annotated directly: located in, IEA (10):
ADGRL2 DLG1 GABRD GABRP ITGA3 ITGB1 KCNK7 LOC428967 LRRC4C RIMS4

Genes annotated directly: is active in, IBA (4):
A0A8V0Z8Q3, SYDE1, AKAP9, PNOC

Genes annotated directly: located in, IEA; ISS (9):
CHRNA5, GPHN, CHRNB3, CHRNB4, CHRNA10, CHRNA4, CHRNA9, CHRNA6, CHRNA2

Genes annotated directly: is active in, IEA (6):
ANO6, OPRL1, ATG9A, NCAM2, ITGB3, CDH8

Further genes annotated to more specific terms (232):
ABHD17B, CHRNA1, CLSTN2, NTM, ELFN1, KCNT1, KCTD8, CPLX3, SHISA8, SHANK2, GABRR2, CACNA1C, LOC107049953, GPR158, GRIN1, SLITRK5, A0A8V0ZAK7, GABRB3, GRID1, LRFN5, MKLN1, CSPG5, GABRB2, ARC, GABRG3,
FZD3, LRRTM3, RGS7, FMR1, RAB3GAP2, SYAP1, ADAM23, GABRQ, GRM7, CHRND, EFNB1, KCTD16, KCND2, LHFPL4, GRIN2B, CADPS2, LRRTM4, GRIA3, CHRM5, CDH2, ERBB4, GNB5, RGS7BP, TRAPPC4, CSMD2,
STX11, SLC4A8, GABRE, RIMS3, MUSK, PI4K2A, GLRA1, LOC107054133, ASIC1, PICK1, PDLIM4, CHRNA7, CALB1, GLRA2, CTNNB1, SLC5A7, CLSTN3, NETO1, DAG1, PTPRS, CHRNG, HCN1, GRIN3A, UTRN, NRXN3,
CACNG2, SYNDIG1, A0A8V0YC00, UNC13A, GABRG1, LRRTM2, SLITRK1, SLC6A6, KBP, ELFN2, GLRB, SLC8A2, SEMA4B, ANO1, CLCN2, ERBB2, CACNA2D3, CLTC, NECTIN3, HSPA8, SHANK3, GABRG2, LRFN2, LRRTM1, GSG1L,
CACNA1B, GLRA4, GABRA3, ADGRB3, RIMS2, LRFN3, GRM3, EPHA4, CHRM4, GPR179, GRIK2, GABRA6, GABRA2, VANGL2, CNTN6, KCNC1, PCDH17, CACNA1D, EPHB2, TENM2, SHISA6, LOC107051159, ATAD1, GRIK3, KCTD12B,
C1QA, ADCY1, ADCY8, TRPV1, HTR3A, DRD2, CHRNB1, GLRA3, DOK7, ABHD17C, CACNG3, CACNG4, DLG2, HTR3AL, LRRC7, CBLN1, KCNMA1, DMD, HMP19, RIMS1, SCRIB, CACNA2D1, KCNJ3, GABRR1, ANK2,
GPER1, OTOF, RAPSN, LOC415414, NAPEPLD, SYT7, ADGRL3, PLPPR4, NOTCH1, NRXN1, GRIN2C, GAD2, SNAP91, VWC2, GRM1, CLMP, KCNB1, FLRT2, PICALML, GRIA1, CNTN1, GRIK4, SNAP25, CADM3, STX19,
PCDH8, NECTIN1, SLC6A2, GABRA1, GRIA2, CNTN2, SUSD4, A0A8V0Y343, ERBB3, ATP2B2, GRID2, NSG1, CHRNA8, GRIK1, ANP32E, GRM5, GABRA5, GABRA4, DAGLA, KCNC2, DBN1, FGF22, GRIA4, ZC4H2, IQSEC3,
IGSF9B, DNAJA3, GABRR3, PTPRO, PICALM, NETO2, KCNC4, SORCS3, ADAM22, GRIN3B, CHRM3, SHISA9, GABBR2, CLSTN1, CHRM2, MPP4, RPH3A, SRGAP2, SLC1A2, CADM1, IQSEC1, SLC12A5, ATP6AP2, DLG3, GRIN2A,
FAIM2, RAC1, ANK3, RGS9, DNAJC6, CYTIP, NRP2

GO term: synaptic membrane
A specialized area of membrane on either the presynaptic or the postsynaptic side of a synapse, the junction between a nerve fiber of one neuron and another neuron or muscle fiber or glial cell.
Identifier: GO:0097060
Parent terms: is a plasma membrane region; part of synapse
Child terms with annotated genes: dendritic spine membrane (8); presynaptic membrane (89); postsynaptic membrane (202); presynaptic active zone membrane (17); presynaptic endocytic zone membrane (5); extrinsic component of synaptic membrane (7); postsynaptic specialization membrane (90)
